# Stomach Neoplasms

Organism: Homo sapiens
Source: Harmonizome dataset CTD Gene-Disease Associations
Set type: disease
Association: gene-disease associations by manual literature curation
Measurement: association by literature curation

Genes (1135):
ITGA8, ITGA5, ENO1, XRCC1, XRCC3, REG1A, SERPINB2, WWOX, WIF1, MARK1, TUBA1C, EEF1A1, EEF1A2, PDHA1, RGS2, HOXA2, HSPD1, TYMS, TYMP, CTSL, CTSC, RRP9, PPIC, PPIA, FGG,
HNRNPL, GADD45A, ZNF593, KLK10, MRPL13, THBD, KISS1, IL1B, SOD2, MAPK3, MAPK1, MAPK8, RPS26, RPS21, PREP, NBAS, ERCC1, ERCC2, MRPS11, HTR1A, NAXD, POLR3K, DNMT1, SCRN1, FBP1,
KRAS, WDR46, KLF6, RARB, MRPS18B, CYP2A6, AHR, ABT1, ACTC1, TNF, MT2A, COPS7A, CST1, CST7, CTNNA2, TGFA, PLAU, CNPY2, CHFR, APC, IGFBP3, IGFBP7, SPZ1, KRT8, TFAP2C,
PYCARD, AURKB, CAV1, DES, ACE, MET, RORA, HSPB1, HMOX1, PRNP, F2R, PTPA, EXOSC5, CDH2, TIMP3, FADS1, BLVRB, PUS1, NOP56, JUN, NOS3, ARL6IP5, FHIT, MSLN, LRRC3B,
ATP6V0D2, GSTP1, GREM1, ANXA5, M6PR, MMP10, IL32, SYMPK, CLN3, HRAS, RARRES1, RANBP10, SELENBP1, ICAM2, APOA1, AFP, FILIP1, AREG, PRDX5, ACAD8, PLCE1, ALDH1A3, RBP1, RBP4, FAT4,
RHOA, PRPF19, EBI3, TWIST1, SNAI1, ECHS1, TP53, IDH3B, ZNF160, PRR5-ARHGAP8, PHB1, RXRB, TNFSF9, HBEGF, BDNF, GMPR2, KISS1R, MLF1, CLCN3, LGALS3, PTGS2, SMAD4, BMP7, BMP2, IL6R,
NT5E, FST, CDKN1B, CDKN1A, BIRC2, MTHFR, MX1, CPSF1, PSCA, SREBF2, TPM3, ZNF559, PLPP1, TNFRSF9, IRS2, CA2, FGFR2, CXCL8, NDUFA2, BIRC5, TMEM63A, CA1, FSD1, CCT7, SNX5,
PGAM1, APEX1, KMT2C, KMT2A, DPYD, EPHX3, PRKAB1, PAX6, MBD3L2, RNF43, CDKN2D, FCGBP, CASP8, KRT20, SERPINE1, DCBLD2, URM1, MUC6, ADRB2, DPAGT1, UMPS, PLIN2, AKR1C3, PPARG, DDB1,
PLAGL1, XAF1, ARFGAP2, NPM1, BNIP3, EGFR, CDH1, ALDH7A1, MUTYH, ALB, AGTR2, TRAP1, RAD23A, HRH4, BOP1, PTOV1, ERBB2, NDUFS1, DNMT3B, SNRPB, ZNF177, FAM168A, REG4, RPS15, RPS19,
PTPRG, PTPRF, CLDN3, IRF1, BID, PIK3CA, CD44, GAST, FYN, CKB, PA2G4, ULBP2, MSX1, ING1, CDK4, PRKCB, RPL15, RPL13, RPL18, IL6, UBXN1, PPP2R1A, MIA, RUNX3, TBX3,
GKN1, MTSS1, CDKN2A, CASP10, ID4, GLI3, SERBP1, CHEK2, IL1RN, ZBTB20, MYC, ALOX5, CCND1, TAF15, NDUFV1, SERPINA1, HIKESHI, HSPA8, RPS6, ADRB1, SLC1A2, SPRR2A, FKBP2, ARID1A, STAT3,
SUCLG1, ALDOB, PCNA, CCNB1, BAX, BCL2, CDK1, RB1, H2AX, PARP1, NFKBIA, BCL2L1, FAS, CASP3, DDIT3, MDM2, CASP9, MAPK14, APAF1, TNFSF10, MMP9, ATF3, CFLAR, NFKB1, BAD,
MCL1, CDK2, RELA, TNFRSF10B, BTG2, CYP2E1, VEGFA, CCNA2, COL1A1, PMAIP1, EGR1, STAT1, FASLG, FOS, CEBPB, PRKCD, MKI67, ABCC2, GDF15, IL2, BAK1, AKT1, GSK3B, SLC16A1, SMAD3,
GSTT1, CYP1A2, IGF1, XIAP, MAPK9, SPP1, ABCC5, ALDH1A1, CCN2, CASP7, ABCC1, MGMT, CHEK1, IFNG, ABCG2, CCL2, CYCS, MMP2, CTNNB1, CASP6, FOSL1, NQO1, GCLC, BBC3, MAP2K1,
ICAM1, SP1, EPHX1, HPRT1, ID1, HMGB2, RAF1, ATM, FN1, POR, TIMP2, COL3A1, INSIG1, GPX3, CCNE1, HIF1A, ACTA2, ALDH3A1, CAT, GPX1, FLT1, THBS1, ODC1, DUSP1, ID3,
CYP1A1, XRCC5, FASN, TOP2A, BCL2L11, IL10, RRM2B, MT1A, MPO, ABCC3, ID2, TGFB1, SPARC, KLF4, FHL1, CCND3, HSPA5, CDK6, TCF7L2, TIMP1, RPS6KB1, BRCA1, TAP1, COL1A2, EIF4EBP1,
CDC20, GSTM1, GSTA4, E2F1, GAPDH, LPL, G6PD, TNFRSF10A, LEP, PLK2, S100A4, IRS1, FGF2, BIRC3, VCAM1, G0S2, HBB, EGF, SQSTM1, LGALS1, SLC2A1, HSPE1, BUB1, PROM1, NR3C1,
ABCC4, F3, HSPA1A, CCND2, PTGES, DFFA, ADA, PPARA, OAT, SCD, DUSP6, CCNG1, IL1A, TNC, DHFR, CYP1B1, IGFBP2, DIABLO, CCN1, SMAD7, TXNIP, SRXN1, IL4, EDN1, GSTM2,
TNFRSF1A, ERBB3, SERPINB5, ME1, MAOA, ABCB1, DKK1, MSMO1, CDC25C, PRKCE, GFAP, JUNB, CSF2, SAT1, TH, NUPR1, IKBKB, PHGDH, PTEN, GPX2, TSC22D1, CXCL10, CEBPA, NR4A1, UGT1A1,
TRIB3, DCN, CASP4, HMGCS1, VIM, TERT, PTGS1, BMP4, FDFT1, CCL3, MALAT1, PLK1, CCL5, DDIT4, IGF1R, GSTA2, EFNA1, UCP2, ANXA1, ZMAT3, HMGCR, CREBBP, S100A10, ASS1, NME1,
HDAC1, ENPP2, AGR2, AIFM1, RAD50, PECAM1, EDNRB, PIK3R1, SERPINE2, TSC22D3, ALDH2, IFI6, NFE2L2, IL12B, SOD1, CDC6, MMP1, CASP1, PDGFB, NOS2, ATP2A2, CD36, PHLDA2, NRP1, UBE2C,
MCM6, MMP13, S100A8, STMN1, CXCR4, GGT1, GSS, AKR1B1, OAS1, TMSB4X, ATP8B1, SESN2, GOT1, GJA1, CDKN1C, SERPINH1, XDH, MBP, MCM4, GSTM3, MAP2K6, AKAP12, TFRC, MTOR, MAP3K5,
PPP3CA, CPT1A, MCM7, UGT1A6, LBP, IER3, STX3, IL17RB, PAICS, FABP4, GSTA3, TXNRD1, MMP3, MICB, SLC3A2, HNRNPA1, DLC1, STAR, CTSD, FSHB, NFKB2, NEDD9, MYB, TFAP2A, PPP1R15A,
FMO5, PPARD, E2F3, CLDN7, TGFB2, TMSB10, S100P, CCL20, CASP2, GSTA1, HES1, CACNA2D1, TFPI2, PTPN13, IL18, RGS1, KLF5, MMP7, LHB, ADAMTS1, HSPH1, MIR34A, PLA2G4A, FUCA1, CRYAB,
CD40, APOE, TLR4, KAT2B, NOX4, B2M, CITED2, HAMP, IGFBP4, NFYA, CCN4, XBP1, SLC20A1, DUSP5, IL12A, NKAIN1, EPO, AURKA, TP53I3, NBN, RAD23B, PPM1D, RARA, DEK, ANXA2,
CTSB, HGF, GPX4, IL1R2, GATA3, DAB2, UBD, TP53INP1, FANCD2, CBR1, CLDN1, IDI1, PTTG1, DAPK1, NUSAP1, KLF10, DNMT3A, LDLR, SLC2A3, ACACA, ITGAV, PMP22, GADD45B, GCLM, CD14,
PSAT1, MAP2K2, AQP3, ADIPOQ, SRC, IFITM1, ZEB1, POU5F1, TGIF1, GOLGA8A, PLD1, CXCL1, ANGPTL4, BUB1B, TNFRSF11A, SLC2A2, GLS, FADD, GRB10, TRAF2, ELF3, PRDX2, FABP6, PKP2, ISG15,
IGFBP5, RBBP4, CXCL12, UNG, LMO7, PROCR, HSF1, CCNF, JUND, XPC, TRAF1, SNAI2, POLA1, CTSS, PRKDC, SULT1A1, PDGFRB, SUB1, EPCAM, GPAM, EIF2A, KRT5, UGT1A10, PERP, STK17B,
UGCG, WEE1, GSR, ABCD3, OSMR, TGFBR2, FOXO1, APP, SPATA18, SDS, LGALS8, AHRR, GEM, ATR, PCK1, RUNX2, EMP1, BNIP3L, GLUL, SULT1A3, DDIT4L, TFF1, PLA2G2A, NFKBIB, AGT,
IFRD1, UGT1A8, ITPR1, AKT2, CD9, CAPN2, EIF4E, TNFRSF11B, GLIPR1, SOX18, IGFBP1, SREBF1, IRX3, PTHLH, SLC22A7, RFC3, PTK2, CYP3A4, SKP2, ATF4, KRT18, CYBA, COL6A1, ECE1, HNRNPA2B1,
CYBB, BCL2A1, IL33R, DDB2, LYN, S100A11, PHLDA1, RASD1, CYB5A, PHLDA3, KLHL24, RTKN, FABP1, NRG1, KEAP1, IL6ST, PER2, SHC1, TAGLN, TP73, ASNS, H2BC5, ECH1, CASP12, SLC22A8,
ENTPD5, SLCO2A1, BDH1, UCHL1, CX3CL1, CDKN2C, MSH2, MT3, SDC2, SLC7A5, BRCA2, EPOR, DST, HDAC2, RAMP1, GFRA1, NEK2, YWHAZ, DUSP4, UGT1A9, BCL2L2, IHH, HELLS, PIM1, CYP11A1,
SLC31A1, NES, TJP1, CYP2C9, CLTC, MYO6, S100A9, DHCR24, NREP, SLC29A1, PLSCR1, CDKN3, SLC22A5, ANXA3, CCNG2, PIR, PRC1, KIF23, KITLG, PRKCI, BTG3, SOCS3, CTSK, MAD2L1, COL18A1,
SFN, EIF5, SELL, BUB3, COL2A1, CYLD, NPPA, CLU, CAMK2D, TOB1, SESN1, ERRFI1, MSH6, GSTA5, SOX4, CFL1, HSD11B1, TMEM97, ETV4, NR1I2, AKR7A3, UGT1A7, CCR2, MT1E, PGF,
TNFAIP3, LDHA, EFHD1, DKK3, STIP1, PLAUR, SMYD3, TNFRSF1B, MCAM, PSRC1, RAD51, MAP2, SLC19A1, MIR27A, XRCC6, RECK, SERTAD1, PTCH1, SMOX, ADH4, CENPF, PLCB1, PCK2, KLK6, CBX5,
MCM2, IFNB1, STC2, ADD3, ACTB, TAF5, IGDCC4, FAM171A1, BLOC1S2, FDPS, GPT, TAT, C1S, STAT6, DUSP10, TEK, PXDN, RHOU, SP3, RAC1, TMT1A, SLC40A1, CBS, MAP1LC3B, MFGE8,
AXL, ZFP36L1, IL11, ABL1, CDC25A, HSPA2, GPRC5A, INSR, CRP, EOMES, HBP1, ALAS2, MAP2K3, TFPI, TNFRSF12A, SLC7A11, GCNT2, MKNK2, MAP4K4, CORO1A, AR, MAPK10, ARRDC3, CKS2, FGFR1,
COL4A1, ITM2B, TNFSF13, TK1, PLOD2, CENPE, XPA, CDA, RBL1, DCT, QSOX1, SLC25A1, RRM2, KLK3, HMGCS2, HSPA12A, FKBP5, HSP90AA1, ITGAM, PFKP, PF4, LIG1, POLE2, HMGA1, RRAD,
SPTAN1, NFIB, SSPOP, CTH, FOXJ1, DRAM1, IFNA1, COL4A2, CCNB2, ERN1, VDAC1, SLC22A6, PLAT, SLC22A3, PTP4A1, CP, EMP3, FSTL1, APLN, RPS27L, PRR13, MICA, PKDCC, TSPAN3, NDUFS8,
E2F5, CD70, TTK, SQLE, RAD51C, LXN, RAC2, ATP1B3, EGR2, NPY, ETS2, WNT5A, VCAN, GADD45G, RPA3, KRT19, DNAJA1, FABP5, H3-4, WSB1, KANK4, RALB, EXOC4, TNFAIP6, CDKN2B,
HS3ST1, TFF2, BAMBI, LOXL2, ANG, SELP, SLC27A2, ETS1, CLDN4, RPSA, SULT1A2, CTHRC1, FPGS, USP18, ACOX2, SMC4, PNRC1, ABCA5, TPP2, NRIP1, NRF1, TGFB3, SGK1, TRPV1, CEBPD,
AIF1, CD24, CDH11, ANGPT2, ENC1, AOX1, MAF, SFPQ, KDR, CYP2D6, CES1, ACAN, MYOF, S100A6, ARID4A, COMMD3, ACAT2, HEXB, MAFF, SOX17, H1-0, MDK, ABCA1, PDE4B, PPARGC1A,
COX6A1, SRPX, RBMS1, BTG1, MTUS1, BECN1, CAPG, PLK4, BHLHE40, GSN, ELOVL6, LCN2, ANKRD13C-DT, CCDC136, MEP1A, SETDB2, LITAF, HDC, TMEM50B, MYO1B, SLC16A6, N4BP2L1, SLC12A4, DLK1, BST2,
ALDOA, NAT1, DCLK1, TUBB, SLC16A3, RELB, POLK, RNF34, EPHX2, CUL5, PRKD1, IL4R, ARRDC2, NR1H3, ADM, ERCC4, CD63, TF, PRDX6, NAMPT, CD52, RPA1, PFKFB4, MTHFD1L, CLGN,
GATA1, NGF, LMNA, PSMA2, STC1, HHEX, S100A3, YPEL2, HK2, NTF3, SPHK1, SOX9, TOP1, APOB, EIF2AK3, LPAR1, RSAD2, EFNB2, ANGPT1, CYFIP2, NRCAM, VAV3, CDH17, NANOG, H4C3,
CST6, TRIB2, BCR, UGP2, RSRP1, NPPB, HSD17B2, MT1X, VEGFC, EEF2

Link: http://ctdbase.org/detail.go?type=disease&acc=MESH:D013274
